# regulation of amyloid-beta formation

Organism: Bos taurus
Source: Gene Ontology annotations
Aspect: biological process
Evidence codes: IEA electronic annotation; ISS sequence or structural similarity

Any process that modulates the frequency, rate or extent of amyloid-beta formation.

Genes annotated directly (2):
- DYRK1A (dual specificity tyrosine phosphorylation regulated kinase 1A): involved in, IEA
- TMED10 (transmembrane p24 trafficking protein 10): involved in, ISS; IEA

Further genes annotated to more specific terms (17):
- PICALM (phosphatidylinositol binding clathrin assembly protein)
- EFNA1 (ephrin A1)
- IFNG (interferon gamma)
- SLC2A13 (solute carrier family 2 member 13)
- IGF1 (insulin like growth factor 1)
- EPHA4 (EPH receptor A4)
- CASP3 (caspase 3)
- ABCG1 (ATP binding cassette subfamily G member 1)
- RTN2 (reticulon 2)
- ROCK2 (Rho associated coiled-coil containing protein kinase 2)
- RECK (reversion inducing cysteine rich protein with kazal motifs)
- APOE (apolipoprotein E)
- SORL1 (sortilin related receptor 1)
- RTN4 (reticulon 4)
- ADAM10 (ADAM metallopeptidase domain 10)
- PIN1 (peptidylprolyl cis/trans isomerase, NIMA-interacting 1)
- GGA3 (golgi associated, gamma adaptin ear containing, ARF binding protein 3)

Identifier: GO:1902003
Synonyms: regulation of beta-amyloid formation
Parent terms: is a regulation of amyloid precursor protein catabolic process
Regulates: regulates amyloid-beta formation
Child terms with annotated genes: positive regulation of amyloid-beta formation (9); negative regulation of amyloid-beta formation (8)
